Organism: Xenopus laevis
Source: Gene Ontology annotations
Aspect: biological process
Evidence codes: IEA electronic annotation

Genes annotated directly (2):
- traf3.L (TNF receptor associated factor 3 L homeolog): acts upstream of or within, IEA
- traf3.S (TNF receptor associated factor 3 S homeolog): acts upstream of or within, IEA

GO term: regulation of defense response to virus
Any process that modulates the frequency, rate or extent of the antiviral response of a cell or organism.
Identifier: GO:0050688
Synonyms: regulation of antiviral response
Parent terms: is a regulation of response to biotic stimulus; is a regulation of defense response; is a regulation of response to external stimulus
Regulates: regulates defense response to virus
